Compound: JNJ-6204
Species: Homo sapiens
Database: Probes & Drugs

Targets (4):
- CSNK1A1 (casein kinase 1 alpha 1): biochemical pActivity 6.38
- CSNK1D (casein kinase 1 delta): inhibitor; biochemical pActivity 7.21; cellular pActivity 7.14
- CSNK1E (casein kinase 1 epsilon): inhibitor; biochemical pActivity 6.86; cellular pActivity 6.27
- TNIK (TRAF2 and NCK interacting kinase): biochemical pActivity 5.77
